Organism: Xenopus tropicalis
Source: Alliance of Genome Resources disease annotations
Evidence codes: IEA electronic annotation

Associated genes (1):
- sall4 (spalt-like transcription factor 4): implicated via orthology, IEA based on SALL4 (Hsa), Sall4 (Mmu)

Disease: Duane-radial ray syndrome
A syndrome characterized by upper limb anomalies, ocular anomalies, and, in some cases, renal anomalies and that has material basis in heterozygous mutation in the SALL4 gene on chromosome 20q13.
Identifier: DOID:0060747
Synonyms: acro-renal-ocular syndrome; acrorenocular syndrome; DRRS; DR syndrome; Duane anomaly with radial abnormalities and deafness; Duane anomaly with radial ray abnormalities and deafness
Parent terms: is a autosomal dominant disease; is a syndrome; is a Eye Abnormalities
